Organism: Homo sapiens
Source: Enrichr library Cancer Cell Line Encyclopedia
Set type: genes highly expressed in a cancer cell line relative to other lines
Resource: https://portals.broadinstitute.org/ccle/home

Genes (200):
LINC00051, F9, IGFBP1, LOC100506387, KCNJ9, KCND1, CELA3B, MTMR6, KCNJ16, FLVCR2, CHRD, INS, FLJ45513, ADAMTS18, RBKS, LOC100506783, RNLS, UPK1B, PYROXD1, TULP1, SYNPO2L, MBL1P, PKD1L1-AS1, CLEC4E, GRIN2D,
LAMA3, TGM5, CIDEA, LOC100505904, EDN2, PADI1, TM4SF4, USP29, PAX8, BTBD10, SULT1C2, RNF133, KCNIP1, TAS2R3, SLCO1A2, CNGA1, ANGPTL4, MYL3, RCAN2, LOC100505619, OPRD1, ITGAD, ABHD12B, DNAJB13, LOC100506853,
PSORS1C3, PRODH, SLC10A1, CYP2C18, C10orf62, LOC100505711, HNF1B, WDR93, PTH1R, LOC100289509, PORCN, LY6S-AS1, CYP2C9, SOX17, FOLR2, GPR45, MACROD2, PSORS1C1, SRD5A2, MC2R, KRTAP2-1, OLIG3, ZNRF4, ZGLP1, LOC100506527,
CLDN16, GUCY2D, BCO1, NMRK2, TPD52L3, KCNE1, KRT222, MAL, NOS1, TNFAIP6, PDE6A, ADAMTS9, COLEC12, GHSR, NYX, OR1G1, KRTAP8-1, SLIRP-OT1, ERLN, LOC100505574, REG1CP, CDH16, GPLD1, OIT3, FBXO8,
ZNF280A, WNT7A, CALB1, PIK3CD-AS1, C20orf173, OR5I1, RPL13AP17, KASH5, CCM2L, WWC2-AS2, LRRN4, EFHB, C20orf144, SPON1, PRSS53, POU5F1P3, HILPDA, TMEM95, VENTX, PCSK5, PBOV1, NPTXR, TLL2, TM4SF18, MFAP5,
CLEC4G, GLOD5, CRHR1, DGCR5, CEACAM3, SLC35F6, LOC100506271, LOC100507311, LOC100507288, MIF-AS1, OR2S2, FRMD8P1, DPPA2, FATE1, WFDC13, LOC100507540, CTRC, CELA3A, LOC100506622, CBARP, PHYHD1, IQSEC3, LINC00475, SGK2, ACE2,
KCND3, SPATA32, B4GALNT2, SLC25A2, KCNG3, PTCHD4, BABAM2, CCDC198, TGM7, IGFN1, DCAF12L1, NEURL1, RAPGEF3, TCN2, IQCF2, RBFOX3, ANKRD2, LOC441025, LOC100506485, LOC730184, CP, KLHDC7A, CALCR, KNDC1, CFAP20DC,
FIBCD1, KRT27, CLDN2, LOC100506348, CD207, GAL3ST1, LOC400236, TEKTL1, ASIC2, PGK2, LCNL1, TRIM55, FGF18, DNAAF6, HYAL6P, SULT1C4, CLDN10, FLG, NKAIN1, LOC100507043, WFDC3, NR2E3, LOC100506498, APOA4, HOGA1

Gene list: OVTOKO OVARY
